PMC7825356-8844261.f3.docx-240-TBX10 TBX10
Homo sapiens, Enrichr library Rummagene transcription factors

Study: PMC7825356
Set type: gene sets mined from supplementary tables of open-access papers
Resource: https://rummagene.com/

Genes (48):
- AFMID (arylformamidase)
- SRP68 (signal recognition particle 68)
- TRIM65 (tripartite motif containing 65)
- MYO15B (myosin XVB)
- UNC13D (unc-13 homolog D)
- PGS1 (phosphatidylglycerophosphate synthase 1)
- RNF157 (ring finger protein 157)
- DBNDD1 (dysbindin domain containing 1)
- BIRC5 (baculoviral IAP repeat containing 5)
- RECQL5 (RecQ like helicase 5)
- GALK1 (galactokinase 1)
- ITGB4 (integrin subunit beta 4)
- TK1 (thymidine kinase 1)
- MFSD11 (major facilitator superfamily domain containing 11)
- TNRC6C (trinucleotide repeat containing adaptor 6C)
- METTL23 (methyltransferase 23, arginine)
- ST6GALNAC1 (ST6 N-acetylgalactosaminide alpha-2,6-sialyltransferase 1)
- AANAT (aralkylamine N-acetyltransferase)
- FOXJ1 (forkhead box J1)
- CYGB (cytoglobin)
- EVPL (envoplakin)
- ACOX1 (acyl-CoA oxidase 1)
- PRPSAP1 (phosphoribosyl pyrophosphate synthetase associated protein 1)
- TEN1 (TEN1 subunit of CST complex)
- LLGL2 (LLGL scribble cell polarity complex component 2)
- UBE2O (ubiquitin conjugating enzyme E2 O)
- SMIM5 (small integral membrane protein 5)
- TMC8 (transmembrane channel like 8)
- RHBDF2 (rhomboid 5 homolog 2)
- TMC6 (transmembrane channel like 6)
- SYNGR2 (synaptogyrin 2)
- ACY3 (aminoacylase 3)
- MRPL38 (mitochondrial ribosomal protein L38)
- FBF1 (Fas binding factor 1)
- EXOC7 (exocyst complex component 7)
- SEC14L1 (SEC14 like lipid binding 1)
- WBP2 (WW domain binding protein 2)
- SAP30BP (SAP30 binding protein)
- SPHK1 (sphingosine kinase 1)
- PRCD (photoreceptor disc component)
- TMEM235 (transmembrane protein 235)
- CYTH1 (cytohesin 1)
- SOCS3 (suppressor of cytokine signaling 3)
- ST6GALNAC2 (ST6 N-acetylgalactosaminide alpha-2,6-sialyltransferase 2)
- DNAH17 (dynein axonemal heavy chain 17)
- MGAT5B (alpha-1,6-mannosylglycoprotein 6-beta-N-acetylglucosaminyltransferase B)
- MXRA7 (matrix remodeling associated 7)
- JMJD6 (jumonji domain containing 6, arginine demethylase and lysine hydroxylase)
